microRNA set: peptide alpha-N-acetyltransferase activity
Species: Homo sapiens
Database: miEAA, miRPathDB GO Molecular function mature

microRNAs (4):
- hsa-let-7b-5p
- hsa-miR-3064-5p
- hsa-miR-342-5p
- hsa-miR-6504-5p
